Organism: Homo sapiens
Source: Orphanet rare diseases and associated genes

Associated genes (3):
- CALR (calreticulin): candidate gene tested, (not yet assessed) PMID:28483676
- F5 (coagulation factor V): candidate gene tested, (not yet assessed) PMID:24755609 PMID:26238013
- JAK2 (Janus kinase 2): candidate gene tested, (not yet assessed) PMID:26557140

Disease: Budd-Chiari syndrome
A rare vascular liver disease characterized by obstruction of hepatic venous outflow involving either the hepatic veins or the terminal segment of the inferior vena cava.
Identifier: ORPHA:131
Parent terms: is a Rare vascular liver disease; is a Rare disorder potentially indicated for liver transplant
